# double-strand break repair via classical nonhomologous end joining

Organism: Saccharomyces cerevisiae S288C
Source: Gene Ontology annotations
Aspect: biological process
Evidence codes: IBA biological aspect of ancestor; IMP mutant phenotype

An instance of double-strand break repair via nonhomologous end joining that requires a number of factors important for V(D)J recombination, including the KU70/80 heterodimer (KU), XRCC4, ligase IV, and DNA-PKcs in mammals. It does not produce translocations (as opposed to the alternative nonhomologous end joining).

Genes annotated directly (2):
- DNL4 (DNA ligase (ATP) DNL4): involved in, IMP PMID:9271115
- RAD9 (chromatin-binding protein RAD9): involved in, IBA

Identifier: GO:0097680
Synonyms: canonical nonhomologous end joining
Parent terms: is a double-strand break repair via nonhomologous end joining
